Abnormal development of end part of bone
Homo sapiens, Enrichr library DisGeNET

Set type: genes associated with a disease
Resource: https://www.disgenet.org

Genes (20):
RNU4ATAC, COL9A3, MATN3, COL9A1, COL11A2, COL11A1, COL9A2, FLNB, XYLT1, HSPA9, SLC26A2, TMEM165, COMP, CDKN1C, EIF2AK3, PTH1R, TRPV4, ARSB, COL2A1, EXTL3
